[3H]D-ASPARTIC ACID
Homo sapiens, Harmonizome dataset DGIdb Drug Targets 2026

Link: https://dgidb.org/results?searchType=drug&searchTerms=[3H]D-ASPARTIC ACID
Set type: drug
Association: protein-drug associations by data aggregation and curation
Measurement: association by data aggregation

Genes (11):
SLC1A7, SLC1A6, SLC1A3, SLC1A2, SLC1A1, GRIN1, GRIN2D, GRIN2C, GRIN2A, GRIN2B, TSHR
